GOBP_PEPTIDYL_LYSINE_TRIMETHYLATION
Homo sapiens, MSigDB 2026.2.Hs, GO biological process

peptidyl-lysine trimethylation

Exact source: GO:0018023

Members (8):
- ANTKMT (adenine nucleotide translocase lysine methyltransferase)
- ASPSCR1 (ASPSCR1 tether for SLC2A4, UBX domain containing)
- ATPSCKMT (ATP synthase c subunit lysine N-methyltransferase)
- CSKMT (citrate synthase lysine methyltransferase)
- EEF2KMT (eukaryotic elongation factor 2 lysine methyltransferase)
- SETD2 (SET domain containing 2, histone lysine methyltransferase)
- VCP (valosin containing protein)
- VCPKMT (valosin containing protein lysine methyltransferase)
